# Protein kinase AMP-activated subunits

Organism: Homo sapiens
Source: HGNC gene groups

Adenosine monophosphate (AMP)-activated protein kinase (AMPK) is a heterotrimeric alpha/beta/gamma subunit complex that functions as a central regulator of energy homeostasis. In mammals, it is encoded by two alternative alpha subunit genes (PRKAA1 and PRKAA2), two alternative beta subunit genes (PRKAB1 and PRKAB2), and three alternative gamma subunit genes (PRKAG1, PRKAG2, and PRKAG3) the products of which can form up to 12 different alpha/beta/gamma isoforms. The alpha subunits contain a canonical Ser/Thr kinase domain. References: PMID:30423971.

Protein kinase AMP-activated catalytic subunit alpha family (PRKAA) (2):
PRKAA1, PRKAA2

Protein kinase AMP-activated non-catalytic subunit beta family (PRKAB) (2):
- PRKAB2 (protein kinase AMP-activated non-catalytic subunit beta 2)
- PRKAB1 (protein kinase AMP-activated non-catalytic subunit beta 1)

Protein kinase AMP-activated non-catalytic subunit gamma family (PRKAG) (3):
- PRKAG1 (protein kinase AMP-activated non-catalytic subunit gamma 1)
- PRKAG2 (protein kinase AMP-activated non-catalytic subunit gamma 2)
- PRKAG3 (protein kinase AMP-activated non-catalytic subunit gamma 3)

Identifier: HGNC group 3595
Child terms with annotated genes: Protein kinase AMP-activated catalytic subunit alpha family (PRKAA) (2); Protein kinase AMP-activated non-catalytic subunit beta family (PRKAB) (2); Protein kinase AMP-activated non-catalytic subunit gamma family (PRKAG) (3)
